Generalized-onset motor seizure
Homo sapiens, Human Phenotype Ontology gene annotations

A generalized motor seizure is a type of generalized-onset seizure with predominantly motor (involving musculature) signs. The motor event could consist of an increase (positive) or decrease (negative) in muscle contraction to produce a movement.

Identifier: HP:0032677
Synonyms: Generalised onset motor seizure; Generalised-onset motor seizure; Generalized onset motor seizure
Parent terms: is a Generalized-onset seizure; is a Motor seizure
Child terms with annotated genes: Generalized myoclonic seizure (162); Generalized tonic seizure (71); Generalized clonic seizure (38); Generalized myoclonic-atonic seizure (11); Bilateral tonic-clonic seizure with generalized onset (76)

Genes with this phenotype in their diseases (3):
- KCNT1 (potassium sodium-activated channel subfamily T member 1): developmental and epileptic encephalopathy, 14 (OMIM:614959, 1/1)
- CNKSR2 (connector enhancer of kinase suppressor of Ras 2): intellectual developmental disorder, X-linked, syndromic, Houge type (OMIM:301008, 2/2)
- ELFN1 (extracellular leucine rich repeat and fibronectin type III domain containing 1): Dursun-Ozgul neurodevelopmental syndrome (OMIM:621344, 1/1)

Further genes annotated to more specific terms (230):
ABCC8 ACBD6 ACSF3 ADGRG1 ADGRV1 AFG2A AFG3L2 ALDH5A1 ALDH7A1 AP2M1 APC2 ARHGEF9 ARID2 ARX ASAH1 BAIAP2 BCKDK BORCS8 BRAT1 BTD BUB1B CACNA1A CACNA1E CACNB4 CAMTA1
CARS2 CASK CDKL5 CHD2 CILK1 CLCN2 CLN8 CNTNAP2 COG2 COQ5 COQ8A COX8A CPA6 CPLX1 CRELD1 CTCF CUX2 DDX59 DHDDS DHFR DMXL2 DNM1 DNM1L DOCK7 DPAGT1
DPM1 DPM2 DYRK1A EEF1A2 EFHC1 ELOVL4 EPM2A EXOC8 FBXL4 FGF13 GABBR2 GABRA1 GABRA5 GABRB3 GABRD GABRG2 GAD1 GALC GAMT GBA1 GCK GLB1 GLUL GNAO1 GNB1
GPHN GRIN1 GRIN2A GRM7 GRN GTF3C3 GTPBP2 GYS1 HACE1 HCN1 HCN2 HYMAI IER3IP1 INPP4A INS IREB2 JKAMP JRK KARS1 KCNA1 KCNJ11 KCNMA1 KCNQ2 KCNQ3 KCNT2
KCTD7 KLHL20 KNSTRN LAMB1 LGI1 LMNB2 LNPK LONP1 MAPK10 MAST3 MBOAT7 MCCC1 MDGA2 MDH2 MECP2 MED13 MED16 MFSD8 MOCS3 MSL2 MT-ATP6 MT-ND1 MT-ND2 MT-ND3 MT-ND4
MT-ND5 MT-ND6 MT-RNR1 MT-TF MT-TH MT-TI MT-TK MT-TL1 MT-TP MT-TQ MT-TS1 MT-TS2 MT-TV MT-TW MTHFR NARS1 NDE1 NDUFA1 NECAP1 NEU1 NEUROD2 NEXMIF NGLY1 NHLRC1 NSD1
NTNG1 NUS1 OPHN1 PACS2 PAFAH1B1 PCDH12 PCDH19 PCYT2 PDX1 PGBD5 PHGDH PIGA PIGH PIGP PIGQ PIGT PIK3CD PLAGL1 PNKP POGZ PRDM8 PRICKLE1 PRRT2 PSAP PTPMT1
PTRH2 PURA RHOBTB2 RNU2-2 RPL10 SAMD12 SATB1 SCN1A SCN1B SCN2A SCN8A SCN9A SDHA SDHAF1 SDHB SDHD SEPSECS SIK1 SLC12A5 SLC1A2 SLC25A15 SLC25A22 SLC2A1 SLC32A1 SLC38A3
SLC4A10 SLC6A1 SLC6A11 SLC6A19 SLC9A6 SMC1A SMS STAT3 STX1B STXBP1 SYNGAP1 TANGO2 TBC1D24 TBCD TMEM63B TMX2 TRAPPC9 TRIM8 TRIT1 TSEN15 TSEN2 TSEN34 TSEN54 TUBA1A UBE3A
UGGT1 UNC13A VPS50 VPS53 WWOX
